Organism: Mus musculus
Source: Mouse Genome Informatics, Mammalian Phenotype annotations of single-gene genotypes

Genes whose perturbation gives this phenotype (177):
- Acan: Acan<cmd>/Acan<cmd> PMID:632744; Acan<cmd-Bc>/Acan<cmd-Bc> PMID:10594233
- Actn4: Actn4<tm1a(EUCOMM)Wtsi>/Actn4<tm1a(EUCOMM)Wtsi>
- Adamts2: Adamts2<tm1Prc>/Adamts2<tm1Prc> PMID:11284712
- Adamts6: Adamts6<b2b1879.1Clo>/Adamts6<b2b1879.1Clo>; Adamts6<b2b2029Clo>/Adamts6<b2b2029Clo>; Adamts6<b2b2228Clo>/Adamts6<b2b2228Clo>; 6 more
- Ahdc1: Ahdc1<em#Oro>/? PMID:35585237
- Alkbh1: Alkbh1<tm1Klng>/Alkbh1<tm1Klng> PMID:21072209; Alkbh1<tm1Klng>/Alkbh1<+> PMID:21072209
- Alx1: Alx1<em1Jian>/Alx1<em1Jian> PMID:35127681
- Alx4: Alx4<m1Btlr>/Alx4<m1Btlr>; Alx4<Lst-2J>/Alx4<Lst-2J> PMID:25673119; Alx4<Lst-2J>/Alx4<+> PMID:25673119
- am: am/am PMID:744952
- Apaf1: Apaf1<fog>/Apaf1<fog> PMID:9216040
- Arid5b: Arid5b<Gt(ROSA)75Sor>/Arid5b<Gt(ROSA)75Sor> PMID:17143286
- Arsb: Arsb<tm1Cptr>/Arsb<tm1Cptr> PMID:8710849; Arsb<m1J>/Arsb<m1J>
- Asph: Asph<tm1Jed>/Asph<tm1Jed> PMID:11773073
- b2b1430Clo: b2b1430Clo/b2b1430Clo
- b2b1432Clo: b2b1432Clo/b2b1432Clo
- b2b1596Clo: b2b1596Clo/b2b1596Clo
- b2b2012.1Clo: b2b2012.1Clo/b2b2012.1Clo
- b2b2012Clo: b2b2012Clo/b2b2012Clo
- b2b2362.2Clo: b2b2362.2Clo/b2b2362.2Clo
- b2b2362Clo: b2b2362Clo/b2b2362Clo
- b2b2815Clo: b2b2815Clo/b2b2815Clo
- b2b3077.2Clo: b2b3077.2Clo/b2b3077.2Clo
- b2b3077Clo: b2b3077Clo/b2b3077Clo
- b2b3260Clo: b2b3260Clo/b2b3260Clo
- Baz1b: Baz1b<MommeD10>/Baz1b<MommeD10> PMID:19099580
- Bcl2: Bcl2<tm1Sjk>/Bcl2<tm1Sjk> PMID:8402909
- Bey: Bey/Bey<+> PMID:9626498
- Bmp5: Bmp5<cfe-se7J>/Bmp5<cfe-se7J> PMID:26234751
- Bpnt2: Bpnt2<Gt(RST634)Byg>/Bpnt2<Gt(RST634)Byg> PMID:18695242
- Br: Br/Br<+>
- cby: cby/cby PMID:3571949
- Cdk2ap1: Cdk2ap1<tm1Dtw>/Cdk2ap1<tm1Dtw> PMID:19229340; Cdk2ap1<tm1Dtw>/Cdk2ap1<+> PMID:19229340
- Chuk: Chuk<tm1Mka>/Chuk<tm1Mka> PMID:10195896; Chuk<tm1Aki>/Chuk<tm1Aki> PMID:10195895
- Col11a1: Col11a1<cho>/Col11a1<cho> PMID:4100752
- Col11a2: Col11a2<tm1Mne>/Col11a2<tm1Mne> PMID:11668593
- Col2a1: Col2a1<tm1Prc>/Col2a1<tm1Prc> PMID:7590256; Col2a1<tm1Prc>/Col2a1<+> PMID:7590256; Col2a1<tm1(SOX9)Crm>/Col2a1<+> PMID:15132997; 7 more
- Crebbp: Crebbp<Gt(U-San)112Imeg>/Crebbp<+> PMID:9949198
- crf1: crf1/crf1 PMID:12955145
- crf15: crf15/crf15 PMID:12955145
- crf18: crf18/crf18 PMID:12955145
- crf19: crf19/crf19 PMID:12955145
- crf2: crf2/crf2 PMID:12955145
- crf21: crf21/crf21 PMID:12955145
- crf25: crf25/crf25 PMID:12955145
- crf27: crf27/crf27
- crf29: crf29/crf29
- crf3: crf3/crf3 PMID:12955145
- crf30: crf30/crf30
- Crf31: Crf31/Crf31<+>
- crf4: crf4/crf4 PMID:12955145
- crf7: crf7/crf7 PMID:12955145
- crf8: crf8/crf8 PMID:12955145
- Dalir: dali/dali
- Ddr2: Ddr2<tm1Kln>/Ddr2<tm1Kln> PMID:11375938; Ddr2<slie>/Ddr2<slie> PMID:18483174
- Ddx10: Ddx10<m1J>/Ddx10<m1J> PMID:26234751
- Dhx35: Dhx35<tm1b(EUCOMM)Wtsi>/Dhx35<tm1b(EUCOMM)Wtsi>
- Dlg1: Dlg1<Gt(gt1.8geo)1Ber>/Dlg1<Gt(gt1.8geo)1Ber> PMID:11238884
- Dlx5: Dlx5<tm1Levi>/Dlx5<tm1Levi> PMID:10433909
- dmpy: dmpy/dmpy PMID:7328306
- Dnah5: Dnah5<b2b2395Clo>/Dnah5<b2b2395Clo>
- Dnai1: Dnai1<b2b1526Clo>/Dnai1<b2b1526Clo>
- Dnmt3b: Dnmt3b<tm1.1Ics>/Dnmt3b<tm2.1Ics> PMID:20439742
- Dock1: Dock1<b2b3190Clo>/Dock1<b2b3190Clo>
- Dvl3: Dvl3<b2b2866Clo>/Dvl3<b2b2866Clo>
- Dyrk2: Dyrk2<tm1.1Kyos>/Dyrk2<tm1.1Kyos> PMID:32758357
- E2f4 (E2F transcription factor 4): E2f4<tm1Lees>/E2f4<tm1Lees> PMID:10983976; E2f4<tm1Jrn>/E2f4<tm1Jrn> PMID:10983977
- Ednra (endothelin receptor type A): Ednra<m1Mhda>/Ednra<m1Mhda> PMID:27671791
- Eef1a2: stn/stn
- Fbln5: Fbln5<tm1Krc>/Fbln5<tm1Krc> PMID:11805835
- Fbxo11: Fbxo11<Jf>/Fbxo11<+> PMID:12943368
- Fgf6: Fgf6<tm1Thbr>/Fgf6<tm1Thbr> PMID:9284044
- Fgfr1: Fgfr1<Hspy>/Fgfr1<+> PMID:21479780
- Fgfr2 (fibroblast growth factor receptor 2): Fgfr2<tm2.3Dsn>/Fgfr2<+> PMID:11274405; Fgfr2<m1Sgg>/Fgfr2<m1Sgg> PMID:20503384; Fgfr2<m1Sgg>/Fgfr2<+> PMID:20503384
- Fgfr3: Fgfr3<tm1.1Aomw>/Fgfr3<+> PMID:19086028; Fgfr3<tm1.1Aomw>/Fgfr3<tm1.1Aomw> PMID:19086028; Fgfr3<tm1.1(FGFR3*)Ytc>/Fgfr3<tm1.1(FGFR3*)Ytc> PMID:28230213; 1 more
- Fos: Fos<tm1Pa>/Fos<tm1Pa> PMID:1423615; Fos<tm1Wag>/Fos<tm1Wag> PMID:1465144
- Foxc1: Foxc1<ch>/Foxc1<ch>
- Frem1: Frem1<bat>/Frem1<bat> PMID:21507892; Frem1<bat>/Frem1<+> PMID:21931569
- Frem2: Frem2<my>/Frem2<my>
- frg: frg/frg
- Gldc: Gldc<b2b2679Clo>/Gldc<b2b2679Clo>
- Gt(ROSA)26Sor: Gt(ROSA)26Sor<tm1(Gphb5)Lmac>/Gt(ROSA)26Sor<+> PMID:15699348
- Gtf2i: Gtf2i<tm1Vcam>/Gtf2i<tm1Vcam> PMID:20403157
- Gtf2ird1: Gtf2ird1<Tg(Alb1-Myc)166.8Sst>/Gtf2ird1<Tg(Alb1-Myc)166.8Sst> PMID:16293761; Gtf2ird1<Tg(Alb1-Myc)166.8Sst>/Gtf2ird1<Tg(Alb1-Myc)166.8Sst> PMID:22652393
- Gusb: Gusb<mps>/Gusb<mps>; Gusb<mps>/Gusb<mps> PMID:2495302; Gusb<mps-3J>/Gusb<mps-3J>
- Hapln1: Hapln1<tm1Nid>/Hapln1<tm1Nid> PMID:9988279
- Hbs1l: Hbs1l<tm1a(KOMP)Wtsi>/Hbs1l<tm1a(KOMP)Wtsi> PMID:30707697
- Hesx1: Hesx1<tm1Icar>/Hesx1<tm1Icar> PMID:9620767
- Hic1: Hic1<tm1Sbb>/Hic1<tm1Sbb> PMID:10655551
- Hlb130: Hlb130/?
- Hnrnph2 (heterogeneous nuclear ribonucleoprotein H2): Hnrnph2<em2Jpat>/Y PMID:37463454; Hnrnph2<em1Jpat>/Y PMID:37463454; Hnrnph2<em1Jpat>/Hnrnph2<+> PMID:37463454
- Hspg2: Hspg2<tm1Nid>/Hspg2<tm1Nid> PMID:10545953
- Hyal2: Hyal2<tm1.1Bfla>/Hyal2<tm1.1Bfla> PMID:18772348
- Idua: Idua<tm1Clk>/Idua<tm1Clk> PMID:9660052
- Ift172: Ift172<avc1>/Ift172<avc1> PMID:21653639
- Igf2bp1: Igf2bp1<Gt(OST33739)Lex>/Igf2bp1<Gt(OST33739)Lex> PMID:15121863
- Ihh: Ihh<tm1Amc>/Ihh<tm1Amc> PMID:10465785
- Inppl1: Inppl1<tm1Glas>/Inppl1<tm1Glas> PMID:15654325
- Irf6: Irf6<Gt(OST398253)Lex>/Irf6<Gt(OST398253)Lex> PMID:17041601
- Itgb1bp1: Itgb1bp1<tm1Ref>/Itgb1bp1<tm1Ref> PMID:17567669
- Jag1: Jag1<Ndr>/Jag1<Ndr> PMID:29162437
- Kdf1: Kdf1<shd>/Kdf1<shd> PMID:24075906
- Kmt2a: Kmt2a<tm1(AFF1)Ksy>/Kmt2a<+> PMID:16551973
- Lmna: Lmna<Dhe>/Lmna<+> PMID:20376364
- Lpar1: Lpar1<tm1Jch>/Lpar1<tm1Jch> PMID:11087877; Lpar1<tm1Mcox>/Lpar1<tm1Mcox> PMID:14697676
- Lrig3: Lrig3<Gt(LST016)Byg>/Lrig3<Gt(LST016)Byg> PMID:19004851
- Lrp2: Lrp2<tm1Her>/Lrp2<tm1Her> PMID:8710893; Lrp2<b2b2671Clo>/Lrp2<b2b2671Clo>
- Ltbp1: Ltbp1<tm1Rawe>/Ltbp1<tm1Rawe> PMID:17950478
- Ltbp3: Ltbp3<tm1Bdvc>/Ltbp3<tm1Bdvc> PMID:11790802
- Mdga2: Mdga2<Adp>/Mdga2<+> PMID:22281501
- Megf8: Megf8<b2b288Clo>/Megf8<b2b288Clo>; Megf8<b2b1702.2Clo>/Megf8<b2b1702.2Clo>; b2b1702Clo/b2b1702Clo
- Mia3: Mia3<tm1Lex>/Mia3<tm1Lex> PMID:21606205
- Mir140 (microRNA 140): Mir140<tm1.1Asah>/Mir140<tm1.1Asah> PMID:20466812; Mir140<em1Tkob>/Mir140<em1Tkob> PMID:30804514; Mir140<tm1.1Tkob>/Mir140<tm1.1Tkob> PMID:30804514
- Mmp14 (matrix metallopeptidase 14 (membrane-inserted)): Mmp14<tm1Hbh>/Mmp14<tm1Hbh> PMID:10520996; Mmp14<tm1Ktry>/Mmp14<tm1Ktry> PMID:10737763; Mmp14<m1Btlr>/Mmp14<m1Btlr>
- Mmp2 (matrix metallopeptidase 2): Mmp2<tm1Ito>/Mmp2<tm1Ito> PMID:17400654
- Msx1: Msx1<tm1Bero>/Msx1<tm1Bero> PMID:9256350
- Mut549: Mut549/Mut549<+>
- Mut579: Mut579/Mut579<+>
- Nek1: Nek1<kat>/Nek1<kat> PMID:10589692; Nek1<kat-2J>/Nek1<kat-2J> PMID:10589692
- Nisch: Nisch<edsn>/Nisch<edsn> PMID:28806779
- Npr2: Npr2<cn-3J>/Npr2<cn-3J>; Npr2<pwe>/Npr2<pwe> PMID:23065701
- Opa3: Opa3<m1Votr>/Opa3<m1Votr> PMID:18222992
- Ostm1: Ostm1<gl>/Ostm1<gl>
- Otx2: Otx2<tm1Sia>/Otx2<+> PMID:7590242
- Pax6: Pax6<Sey>/Pax6<Sey> PMID:1684639
- Pdgfrb: Pdgfrb<b2b2903Clo>/Pdgfrb<b2b2903Clo>
- Pds5b: Pds5b<tm1Jmi>/Pds5b<tm1Jmi> PMID:17652350
- Pfas: Pfas<Sofa>/Pfas<+>; Pfas<Sofa-2J>/Pfas<+> PMID:26234751; Pfas<Sofa-6J>/Pfas<+> PMID:26234751; 3 more
- Plxnd1: Plxnd1<b2b3150Clo>/Plxnd1<b2b3150Clo>
- Prdm16: Prdm16<csp1>/Prdm16<csp1> PMID:20007998
- Prickle1: Prickle1<m2Ingm>/Prickle1<m2Ingm> PMID:24689077; Prickle1<tm1Asw>/Prickle1<tm1Asw> PMID:25190059; Prickle1<tm1.2Asw>/Prickle1<tm1.2Asw> PMID:25190059; 1 more
- Prkar1a: Prkar1a<tm1.1Geno>/Prkar1a<+> PMID:27589370
- Prkra (protein kinase, interferon inducible double stranded RNA dependent activator): Prkra<tm1Gcs>/Prkra<tm1Gcs> PMID:16571658
- Pth1r (parathyroid hormone 1 receptor): Pth1r<tm1Hmk>/Pth1r<tm1Hmk> PMID:8662561
- Pthlh: Pthlh<tm1Hmk>/Pthlh<tm1Hmk> PMID:8314082; Pthlh<tm1Fbe>/Pthlh<tm1Fbe> PMID:11760831
- Ptk7: Ptk7<b2b2445Clo>/Ptk7<b2b2445Clo>
- Qsox1: Qsox1<b2b2673Clo>/Qsox1<b2b2673Clo>
- Rai1: Rai1<tm1Jrl>/Rai1<tm1Jrl> PMID:15746153; Rai1<tm1Jrl>/Rai1<+> PMID:15746153
- Rit1 (Ras-like without CAAX 1): Rit1<tm1.1Tumg>/Rit1<+> PMID:30898653
- Robo1: Robo1<b2b872Clo>/Robo1<b2b872Clo> PMID:28592524
- Ror2: Ror2<tm1Gdy>/Ror2<tm1Gdy> PMID:10700181; Ror2<tm1Anec>/Ror2<tm1Anec> PMID:18353862
- Rpl38 (ribosomal protein L38): Rpl38<Ts>/Rpl38<+>; Rpl38<Ts>/Rpl38<+> PMID:21062742
- Rreb1: Rreb1<em1Rtpl>/Rreb1<+> PMID:32938917
- Ryk: Ryk<tm1Stac>/Ryk<tm1Stac> PMID:10932185
- Satb2 (special AT-rich sequence binding protein 2): Satb2<tm1(cre)Vit>/Satb2<+> PMID:16960803
- sbse: sbse/sbse
- Schip1: Schip1<Gt(ROSA)77Sor>/Schip1<Gt(ROSA)77Sor> PMID:17143286
- Sfn (stratifin): Sfn<Er>/Sfn<Er> PMID:479550
- Sh3pxd2a (SH3 and PX domains 2A): Sh3pxd2a<tm1b(EUCOMM)Wtsi>/Sh3pxd2a<tm1b(EUCOMM)Wtsi>
- Sh3pxd2b: Sh3pxd2b<nee>/Sh3pxd2b<nee> PMID:19669234
- shsn: shsn/shsn
- Sirt1: Sirt1<tm1Mcby>/Sirt1<tm1Mcby> PMID:12482959; Sirt1<tm1Mcby>/Sirt1<tm1Mcby> PMID:28273169; Sirt1<tm2.1Mcby>/Sirt1<tm2.1Mcby> PMID:22006156; 1 more
- Six2: Six2<tm3(EGFP/cre/ERT2)Amc>/Six2<tm3(EGFP/cre/ERT2)Amc> PMID:31765609
- Slc35d1: Slc35d1<tm1Hko>/Slc35d1<tm1Hko> PMID:17952091
- Slc7a7: Slc7a7<em1(IMPC)Bay>/Slc7a7<em1(IMPC)Bay> PMID:32504080
- sno: sno/sno PMID:782223
- snol: snol/snol
- Sox9: Sox9<Bbfc>/Sox9<+> PMID:26234751
- Spry2: Spry2<tm1.1Mrt>/Spry2<tm1.1Mrt> PMID:34423857
- Tbc1d32: Tbc1d32<b2b2284Clo>/Tbc1d32<b2b2284Clo>; Tbc1d32<b2b3260.1Clo>/Tbc1d32<b2b3260.1Clo>
- Tfap2a: Tfap2a<Mhdador>/Tfap2a<Mhdador> PMID:15181535
- Thoc2: Thoc2<em1Gecz>/Y PMID:38331934
- Tiparp: Tiparp<Gt(ROSA)79Sor>/Tiparp<Gt(ROSA)79Sor> PMID:17143286
- Tmco1: Tmco1<em1Smoc>/Tmco1<em1Smoc> PMID:27212239
- Tmem107: Tmem107<tm1Lex>/Tmem107<tm1Lex> PMID:28954202
- Tnfrsf11a: Tnfrsf11a<del8>/Tnfrsf11a<del8> PMID:15355564
- Trip11: Trip11<m1Mawa>/Trip11<m1Mawa> PMID:20089971
- Trpm6: Trpm6<tm1.1Rws>/Trpm6<tm1.1Rws> PMID:19692351
- Trps1: Trps1<tm1.1Shiv>/Trps1<tm1.1Shiv> PMID:31130868
- Tubb2b: Tubb2b<brdp>/Tubb2b<brdp> PMID:23727838
- Vangl2: Vangl2<Lp-m1Jus>/Vangl2<Lp-m1Jus> PMID:24689077
- Vdr: Vdr<tm1Ska>/Vdr<tm1Ska> PMID:9241280
- Vps25: Vps25<m1Lis>/Vps25<m1Lis> PMID:25373905
- Wiz: Wiz<em1Ccpcz>/Wiz<em1Ccpcz> PMID:34150743
- Wnt5a: Wnt5a<tm1Amc>/Wnt5a<tm1Amc> PMID:10021340; Wnt5a<b2b3077.1Clo>/Wnt5a<b2b3077.1Clo>
- Wwp2: Wwp2<Gt(HMA140)Byg>/Wwp2<Gt(HMA140)Byg> PMID:21170031
- Xylt1: Xylt1<npo>/Xylt1<npo> PMID:24161523
- Zfp366: Zfp366<b2b2834Clo>/Zfp366<b2b2834Clo>

Phenotype: short snout
reduced length of the anterior facial part of the muzzle
Identifier: MP:0000445
Synonyms: decreased snout length
Parent terms: is a small snout
